# FOXN3 (forkhead box N3)

Organism: Homo sapiens
Source: TFLink, small- and large-scale evidence

Targets (1273):
SNX3, DOCK6, FAM120B, ZFYVE28, BRD2, C2orf68, ARIH2, SLC7A6OS, CARS2, EVA1C, DCAF13, DZANK1, DRC3, MID1IP1, HOXD8, PLB1, MIDN, PPM1E, RTKN, SLC16A14, NCR1, HECTD1, MROH8, PYDC1, UBE2O,
ARHGEF40, TMEM14B, FAT3, MUC3A, PAQR9, MON2, ITGA3, SLC17A9, ATP6V0A4, DNTTIP1, SPG7, ENPP3, NFATC3, WDR25, EHHADH, EIF3I, USP36, SLC1A4, GAD1, PTPN4, ADPRM, GNAO1, METTL9, PAK5, P3H4,
ZNF439, FHOD1, LRRC46, CABIN1, ABI2, TGIF2, RNF175, MNS1, PSMB5, CXCL6, EGLN3, WDR90, NAGPA, SIM2, DNAAF4, ELMOD2, CDCA8, ZFP64, ATP6V0C, MRPL30, WASHC4, ATF7IP2, XPO1, SPATA4, ZCCHC17,
GGCX, PIEZO1, CFAP96, GLT8D1, ALKBH8, MGAT4A, TCTN1, COL6A1, TTLL9, ACVR2A, ATIC, ZNF367, PCMTD2, YWHAE, DDX19B, MRPS2, FERMT1, TTLL10, DYNC1I2, CDC25B, CKLF, RIPOR3, PTPRH, MGME1, MAP3K13,
PRDM5, VAX2, KLHL18, GZF1, BABAM2, TYW2, NT5C, MLF1, GJC1, KLF4, CHPF, ZMYM3, TRIP12, FBXO44, STXBP6, ATP13A2, SHOC2, PRKCA, ROPN1L, HSD17B1, ACACB, C2orf15, DNAJC16, RABGGTA, DPY19L2,
ID1, SPATA33, MTX1, POLR2A, TRIM65, TFAP2C, PKP2, NFE2L1, SMPD1, TBC1D16, TLE3, RPL23, AIG1, ACTR3C, LRRC27, CDC37, GPD2, AAMP, CCM2L, UTRN, SUPT20H, LURAP1L, HOXD9, KIAA1671, TAP2,
NOTUM, PRPSAP1, RAB5C, AUTS2, FGF11, RAET1L, STX8, NRBP1, FBXO15, MRPS27, RANBP2, FZD5, QTRT2, REC8, TPTE, RAMP2, PIGU, PACRGL, RNF111, AGXT, NFATC4, MBTPS1, WHRN, SIRT3, GON7,
EXD3, FAM217B, MPHOSPH10, IL38, KCNQ2, FOSL2, AIRIM, EIF2B4, PPP1R42, ACTR2, FGL1, PYGB, MIPEP, TYW5, FOXA2, INO80E, SEPTIN9, CENPX, KIAA0825, DYNC2H1, SPAG4, CARMIL2, EPB41L1, C11orf97, SPESP1,
SPHK1, QRICH2, TBPL1, DPP8, HMGN3, ZNF84, RPTOR, DCDC2C, SHOX2, RPN2, LASP1, TGIF2-RAB5IF, CEP41, FBLN7, ALS2, TMBIM6, CCDC30, ARL4C, MFF, PTP4A1, CDC20B, MT2A, OAZ1, TTLL4, AARSD1,
AMFR, PIK3R5, SYS1-DBNDD2, FBXO36, H4C1, PRSS36, WDCP, KANSL1L, FAM187A, TRAPPC12, THOP1, SAMD10, STK11IP, POTEH, GEMIN2, EAPP, DNAH3, GFOD1, ZNF316, LIPT1, CFAP263, PPP1R12A, CRIM1, ZNF487, FOXF2,
EXOSC6, RPL13, FHIP1B, DIPK1A, FBF1, GPRC5C, TOMM7, HPN, PHLDB1, NEK4, DNAAF6, C6orf136, POLR3F, TMEM107, FRZB, TASP1, GSTZ1, PPP3R1, CFAP44, ENO3, PTPN12, TGM1, EPAS1, ADAD2, HEXD,
YTHDF1, DRC5, SCO1, NPAS3, REM1, LIMD2, HID1, NDRG2, ATXN7L1, IL5, RCOR3, CPNE5, TOM1L2, CEACAM1, FAT1, C14orf119, FOXG1, UQCC1, ATG4B, HLA-DMA, PTPN18, CDH11, TLK1, SNX29, PJVK,
MZF1, UBXN2A, PRC1, NRP1, PDXDC1, WASHC3, ARMC10, SIN3A, KANSL1, AP1S3, PPHLN1, TRPC6, PROM2, ZFAND2B, ANTKMT, RUFY4, APIP, HERPUD1, TBC1D8, NAV3, SPACA9, FAM90A1, TCP1, PRKD1, APOB,
RUBCNL, CACNG6, GRINA, SLC7A6, TOX3, C2orf92, PTRH1, PIGG, U2SURP, LAMA5, RPP38, LMLN, CCDC91, ADNP, PEX5, COL9A3, ADAM17, XRCC5, PIERCE1, FAM234A, ENTPD6, ARMCX2, AKAP1, ZSWIM3, LZTS3,
HSBP1, PGM1, CHID1, IQCE, OPTN, RSPH1, ORAI2, NDE1, DYRK3, C2orf72, CACNA1G, CYB561, NEDD8, FLII, CCDC148, P4HB, ABCD3, NCOA5, LNPK, GSPT1, GTF2E2, JUP, EFCAB10, DTX2, MYO15B,
SEMA4C, CLBA1, GPR85, CCNO, FOSB, DLGAP4, SEC23B, ZNF414, HNF4G, COPS7B, REXO1, FAM151B, PCIF1, SPATA17, EIF1, NR2F1, PPP1R27, IL34, TRAPPC2L, CLTB, C20orf96, KIF23, EIPR1, TTC4, NUP85,
DNAH10, PDGFB, ZNF460, HLF, TCF21, DNAJC25-GNG10, BFSP1, CHGB, C1orf159, RTN4IP1, ZNF497, NUBPL, STT3B, PDCD6, HS3ST1, SNRPN, MKS1, DSTN, DNAH7, USP39, KCTD2, SND1, ASTE1, CCND3, ZNF396,
RHBDF2, SLF1, MFSD2B, MLLT3, CNOT6, SEC23A, WDPCP, SMPDL3A, LIMS2, KDM8, PASK, SLC4A7, TMEM131, TMEM219, ARHGAP5, SEC31B, AGBL2, CD22, SRPRB, SSB, CHD2, IFT52, TDRD3, BCL2L1, RIPK2,
PPP1R9B, SLC40A1, PTGES3L, RALGAPA1, RING1, ARB2A, TTC8, AMBRA1, ZBTB9, PLEKHH2, SKIDA1, XRN2, CFAP53, ADAM23, DNAJC25, WDR59, MPHOSPH6, ADGB, NLN, TEKT3, ASPHD1, SYNGAP1, ITGB4, SPEG, CARHSP1,
PCDHA5, KIF3C, SPMIP8, SCLY, PRRT2, SUFU, IFI35, TIMP2, HPS1, PRUNE2, MUCL3, EFCAB12, HM13, IFT88, TMEM177, GLI2, ANKRD40, HNRNPUL1, NOP56, FASN, RBM12B, PGPEP1, RBM23, SPAST, MPC1,
IL20RA, DDX3X, SPECC1, GDF5, TAF4, LRP5, SYNPO2, FKBPL, COA3, PSMC3IP, MAP3K14, THNSL2, NUP153, TADA2B, ITGB1BP1, NEK11, EXOC3L4, KAT14, PARD3B, PRMT5, ALMS1, EPN3, ALG1, E2F4, SAMD12,
RAB11FIP2, MAN2C1, RSPH14, LAMC1, OGFOD3, MARCHF10, UQCC6, ZNF217, RABL2B, FOXJ1, ZNF839, ZC3H6, RSPH9, CNOT8, HES4, ESRP2, CEP120, PLEKHM3, SPTAN1, GALT, NPHP1, CBFA2T2, GALNS, CFLAR, KNOP1,
CIMAP3, STXBP4, CIRBP, INTU, ESYT2, CSNK2A1, EZH1, HSP90AB1, DCDC2, NDRG4, MLLT6, GSTA4, HELZ2, RAVER2, RANBP10, CBX1, CFAP58, P3H2, NUDCD2, SLC43A2, WTAP, STRBP, CXADR, LRFN5, PHF3,
MORN2, ADCY4, SMYD5, FAM222A, ORC2, WDR27, CFAP126, TBC1D10B, SLC5A6, ZGPAT, FKBP10, PUM2, SLC8A1, ZNF19, HNRNPF, SIGMAR1, GRB2, FAM182B, PER2, RBMS1, MUC2, TCEA2, C2CD4A, DNAAF1, CCDC102A,
CNEP1R1, PECAM1, PLCD3, MCF2L2, LGALS3BP, GLRX5, TOR2A, YPEL5, CHMP1A, CAMTA2, CFAP69, SMARCD2, POGK, TULP2, SIRT5, ANP32A, GGT1, PEX12, JAG2, ARPC1A, SDC1, SEPSECS, FBXL13, C2orf42, CEP43,
PAXBP1, PLLP, DNAAF19, CEP131, NDUFAF6, JSRP1, DGKD, CCDC57, TTLL6, TSGA10, SPATA2, IL4R, HENMT1, FADS6, DCP1B, TMEM39B, SLC4A2, DYNLRB1, CYBRD1, C4orf17, RRAS2, SEH1L, TMEM67, BBS5, MOCS3,
HSPA4L, CACNB4, GMNN, CKLF-CMTM1, TMBIM1, JAGN1, SLC2A10, DIDO1, ZDHHC7, ANKRD42, LNPEP, MYCBP, CRYM, BATF3, COQ4, BAIAP2, FBXO2, TMEM225B, NTSR1, CBFA2T3, JPT1, SIX5, LRP6, HSDL1, ATRAID,
FOXN3, RGS22, HIRIP3, MAPK14, CCDC157, NPAS2, NT5DC1, GGA2, UBXN11, SLC67A2, LRP10, CDR2, CHST10, MYO1B, CFAP221, RNASE4, TAF4B, DCLK2, BCL6B, SLC7A8, IL18R1, PHF1, TOP2B, SACK1H, TTLL5,
PHKA2, CUL7, PRSS56, MAST4, EXOC7, HSPB6, TMEM234, DNAAF11, PET117, CCDC39, PRADC1, B3GNT7, SP110, SOD2, PCTP, CST8, CDH24, ZNF653, C16orf46, MAIP1, WDR45B, PPM1G, ARHGDIA, EFL1, QRSL1,
PPP4R4, TRIM47, CCS, ALPI, NUP62CL, NRP2, TCP11, AGPAT1, CPAMD8, HAAO, VAPA, THBS4, TRAV4, HEXIM1, ADCY3, LYRM4, CFAP61, METTL5, PPP1R16B, CLK3, MOK, KCNS1, SLC2A4RG, DYNC2I1, NEIL1,
RBFOX3, PLEKHG4, IFT74, SEZ6L2, DNPEP, MDH1, ZNF23, DYNLL2, RGS17, AANAT, NEURL3, WBP2, FAM177A1, ACOXL, B9D1, TRIM39, THBS3, TYR, ACTR6, NFS1, USP24, SOWAHC, PDHX, KPNA1, RTL10,
NEK10, PRKRA, PLAGL1, BAHCC1, CEP250, MLLT10, CEP112, AHI1, PRCD, PHETA2, HOXB6, CFAP99, FLYWCH2, CNTD1, ZNF430, SAXO6, RNPEPL1, SCRIB, SLC11A1, ZC3H18, MTCL2, GPR35, RALB, MUL1, SCN4A,
CAP2, PCK2, AGBL5, ARID1B, NFU1, PRKCD, TBXT, ARFGAP1, ERG28, ATG9A, TTC16, CCDC40, SLC9A5, SPATS2L, SLC66A3, C20orf144, CAPS2, PSAP, LMTK1, ARMC2, CKAP2L, ARMC5, HGS, DVL1, ATOH8,
ADGRG1, TNRC6A, SPPL2A, RNASEL, PKDCC, OGFR, ABHD12, ATP5ME, CUL3, TSNAXIP1, PARD6B, ZPBP2, DNAJA2, GRHL1, CDK5, DNAL1, PEPD, SGK1, MRPL18, INTS12, ZNF382, COX4I2, SF3A1, MTF2, ZNF750,
UBE2C, ZNHIT2, SPCS1, RIIAD1, FTCDNL1, PAK1, FLT3, PEX11A, UBXN2B, CACNB1, WBP1, ATP7B, LIME1, ZNF266, PRKD3, TRPT1, CASP9, WFDC3, SPTBN1, ENPP4, USP34, PPP1R16A, HSPA1A, CFAP54, SAXO2,
NDRG3, SPRED1, DPM1, CHMP3, ACE, KCNAB2, PIK3R1, EFCAB11, RAB40B, SNRPB2, SLC35F3, FUCA2, GSAP, HELZ, DUS1L, FAM161A, NELFCD, MYH9, GLS, MUC6, C6orf120, TUBD1, VPS25, UAP1, JMJD1C,
HSPA1B, SPATA20, LBX1, ADI1, ARFGEF2, PKIG, KRTAP9-6, ENDOV, FBXO41, LCAT, ACD, DDX54, RTEL1-TNFRSF6B, NKAIN2, RRBP1, TRUB2, PPDPF, FNBP1, RNASE11, TMEM198, TENT4B, DLX4, PTPRN, TTC7A, MCRIP1,
CFAP206, GTF3C1, ISG15, ZNF544, CASC3, IQANK1, SLC4A11, TCFL5, SRMS, USP30, SH2D6, PARP10, LLGL2, DPP7, KIF6, PDE6G, CEP97, USP40, PAGR1, EMC9, OSCP1, RBM39, CARMIL3, ZNF721, TMEM40,
CRNKL1, FAM174C, ATG16L1, RAB37, CELA3B, FLVCR2, AHSA2P, CFAP52, DIS3L2, ATP6V1C2, KIAA0753, RABL2A, CYP26B1, TRBV7-3, MATN4, SYCP2, PRSS12, ENTPD7, ANKRD13D, PPP1R7, HACD2, SOCS1, ROMO1, VEGFB, GPN1,
RCAN2, NRL, ARHGEF1, KRT23, KIF17, MRPL40, RPL35A, SNORC, PKD1L2, CFAP210, CNGA4, FAAP100, POLE4, WDR93, ARL4A, SORD, OXGR1, DAB1, NECAB3, IFT54, ANAPC7, IFT56, ZNF862, NUDT22, ADA,
PDE6D, PDE4A, SRP54, GSN, SARDH, MBD3, ACTR3, RAD50, TRIB2, TXNDC17, RUNDC1, BRCA1, TOP1, SPEF2, FHL2, WNT3, MVD, ITGB3BP, CDT1, TTF1, SDHAF4, ACTRT3, SAMD14, TTC12, KCNMB3,
INO80B, MATCAP1, IPO4, TRMT11, MAP4K4, DENND6B, NRSN2, GPRC5B, MRPL10, MRC2, MCEE, FAM174A, CREBL2, KCNIP4, CCDC191, NUDT2, IFT140, PYCARD, HIRA, SOX12, PITPNM3, FANK1, USP2, NAA20, PHOSPHO2,
GSTP1, GNB1L, RC3H2, FNDC11, COX11, PTPRA, RAB40C, GPR137, CCNB2, TMC6, PANK2, DYNLL1, ACOX3, GMPR2, KIFC3, CPNE1, RTF2, DNAH9, HDAC4, PKP4, HAPSTR1, EYA2, UBR7, SPRED2, SGCA,
C12orf76, ZDHHC1, ATXN2L, SANBR, KLHL23, LRRC43, SOX5, WARS1, SHQ1, ATP9A, NELFA, TK2, RBM24, POMT2, MEIG1, CFAP65, R3HDM4, KCNJ1, POLR1H, DCBLD1, ZC3H12D, B3GNT2, PTMA, GPATCH2, HSPA12B,
THAP4, BCAS1, TRAPPC6A, STMP1, ANXA2R, ING1, RASIP1, ODF2, MRGBP, OBSL1, SDHC, H2AC11, KATNAL1, RFC5, TTYH2, ZBBX, TTLL1, MYADM, FARS2, FOLH1, PLCL1, LRRC45, LITAF, CREB1, SLC60A2,
EEF1E1, PSMF1, FHAD1, SCUBE3, ACSF3, POLD3, SALL2, PXDN, SPAG16, TMEM74B, TIMM21, AAAS, SEMA4F, TM7SF2, SNRPF, PARD6A, CFAP43, SIK3, AFG1L, STAT5B, COG7, NAPB, MAT2A, CCT7, LRRFIP1,
AOPEP, GOLM2, PSME1, PRKAR1A, PGS1, JUND, ZNF490, LRBA, MRPL33, TDP1, STK25, FBXW9, PITRM1, CXXC1, CFAP184, U2AF2, ADISSP, DRC9, ANKRD36, CRYBB2, FBRS, KIF9, TRIM15, LTA, BAD,
EFTUD2, EMC3, SRRM2, ZNF324, BBIP1, NOL7, BHLHE41, SUPT5H, ERFE, EBF4, TMC8, DPY19L1, ETV7, SFT2D1, PFN1, BOK, TRDMT1, AGRP, EFHC1, RAD23A, EARS2, ERCC1, TP53INP2, PRR29, MTLN,
TMEM101, UBN2, MED23, ANG, ANKEF1, BMP7, CEP126, MYBL2, CD68, TMEM232, CCDC121, EIF6, VPS16, USP6NL, LPIN3, POLG2, DHX57, LTBP3, BTBD3, NMUR1, PSMD10, RAMP1, RNF139, OTUD7A, CFAP144,
SNRNP40, ASXL1, SEPTIN10, KATNIP, FAM110A, PREX1, DCTN1, STK32C, BTRC, MITD1, DTNB, BLOC1S3, SPEF1, ZNF529, PNMT, B3GALT4, RBKS, MECOM, ROCK2, ITSN2, KCNB1, ZCRB1, ALG11, ARHGAP40, CIMIP6,
SIDT2, KDM3A, LMCD1, ORC6, TLCD3B, HMMR, PANX1, IQCK, MSL1, MROH2A, SNURF, ANAPC1, DHX32, TNRC6C, AQR, EEF1A2, DNAAF5, DLL1, ITPRIPL2, ARMC3, SIPA1L3, CHRAC1, LRGUK
